# leukocyte adhesion to arterial endothelial cell (GO:0061757)

Organism: Homo sapiens
Source: miEAA, GO Annotations indirect mature

microRNAs (6):
hsa-miR-1260b, hsa-miR-192-5p, hsa-miR-215-5p, hsa-miR-30c-1-3p, hsa-miR-331-3p, hsa-miR-488-3p
